Disease: cranioectodermal dysplasia 1
Species: Danio rerio
Database: Alliance of Genome Resources disease annotations
Description: A cranioectodermal dysplasia that has material basis in homozygous or compound heterozygous mutation in the IFT122 gene on chromosome 3q21.
Identifier: DOID:0080803
Synonyms: CED1; Levin syndrome I
Parent terms: is a cranioectodermal dysplasia
Evidence codes: IEA electronic annotation

Associated genes (1):
- ift122 (intraflagellar transport 122 homolog (Chlamydomonas)): implicated via orthology, IEA based on IFT122 (Hsa)
